abnormal vascular endothelial cell physiology
Mus musculus (genes given as human orthologs), Harmonizome dataset MPO Gene-Phenotype Associations

anomaly in the function of the cells that line the vasculature (Mammalian Phenotype Ontology, MP_0004003)

Link: http://www.informatics.jax.org/searches/Phat.cgi?id=MP:0004003
Set type: phenotype
Association: gene-phenotype associations from phenotyping studies of knockout mice
Measurement: association by various assays depending on phenotype

Genes (36):
- RAC2 (Rac family small GTPase 2)
- HPRT1 (hypoxanthine phosphoribosyltransferase 1)
- CD151 (CD151 molecule (Raph blood group))
- NRARP (NOTCH regulated ankyrin repeat protein)
- LIF (LIF interleukin 6 family cytokine)
- CTSS (cathepsin S)
- ROCK1 (Rho associated coiled-coil containing protein kinase 1)
- ARHGEF26 (Rho guanine nucleotide exchange factor 26)
- CBS (cystathionine beta-synthase)
- CTTN (cortactin)
- BMP4 (bone morphogenetic protein 4)
- PTAFR (platelet activating factor receptor)
- NGF (nerve growth factor)
- CD44 (CD44 molecule (IN blood group))
- S1PR1 (sphingosine-1-phosphate receptor 1)
- NOS3 (nitric oxide synthase 3)
- GIT1 (GIT ArfGAP 1)
- ARHGEF4 (Rho guanine nucleotide exchange factor 4)
- IFNGR1 (interferon gamma receptor 1)
- TRPV4 (transient receptor potential cation channel subfamily V member 4)
- ANXA1 (annexin A1)
- LIPG (lipase G, endothelial type)
- ID1 (inhibitor of DNA binding 1)
- CLIC4 (CLIC family member 4)
- H2AX (H2A.X variant histone)
- NCF1 (neutrophil cytosolic factor 1)
- ESR1 (estrogen receptor 1)
- P2RX4 (purinergic receptor P2X 4)
- ECSCR (endothelial cell surface expressed chemotaxis and apoptosis regulator)
- ENTPD1 (ectonucleoside triphosphate diphosphohydrolase 1)
- NOSTRIN (nitric oxide synthase trafficking)
- ATP2A3 (ATPase sarcoplasmic/endoplasmic reticulum Ca2+ transporting 3)
- SLC4A7 (solute carrier family 4 member 7)
- EFEMP2 (EGF-like fibulin extracellular matrix protein 2)
- SOX18 (SRY-box transcription factor 18)
- ADIPOQ (adiponectin, C1Q and collagen domain containing)
